Organism: Homo sapiens
Source: Harmonizome dataset DisGeNET Gene-Disease Associations
Set type: disease
Association: gene-disease associations curated from genetic association studies
Measurement: genetic association by data aggregation from genome-wide association and other genetic association studies

Genes (9):
CITED2, FUS, MYOD1, NCOA2, NTRK1, SRF, TFCP2, TPM3, VGLL2

Set: Spindle Cell Rhabdomyosarcoma
Link: https://www.disgenet.org/browser/0/1/0/C1266134
